positive regulation of dense core granule transport (GO:1904811)
Caenorhabditis elegans, WormEnrichr library GO Biological Process 2018

Set type: genes annotated to a Gene Ontology biological process

Genes (10):
vps-50, eipr-1, unc-104, vps-53, vps-51, cdk-5, unc-108, dhc-1, rund-1, vps-52
